Zellweger syndrome
Rattus norvegicus, Alliance of Genome Resources disease annotations

A peroxisomal biogenesis disorder that is characterized by severe neurologic dysfunction, craniofacial abnormalities, and liver dysfunction, and biochemically by the absence of peroxisome and that has material basis in autosomal recessive inheritance of a mutation in the peroxisome biogenesis factor (PEX) genes.

Identifier: DOID:905
Synonyms: cerebro hepato renal syndrome; cerebrohepatorenal syndrome; congenital iron overload; PBD, ZSS; peroxisome biogenesis disorders, Zellweger syndrome spectrum; Zellweger's syndrome
Parent terms: is a autosomal recessive disease; is a peroxisomal biogenesis disorder; is a syndrome; is a liver disease; is a kidney disease; is a Metabolic Brain Diseases, Inborn; is a Multiple Abnormalities
Child terms with annotated genes: peroxisome biogenesis disorder 1A (1); peroxisome biogenesis disorder 2A (2); peroxisome biogenesis disorder 3A (1); peroxisome biogenesis disorder 4A (1); peroxisome biogenesis disorder 5A (1); peroxisome biogenesis disorder 6A (1); peroxisome biogenesis disorder 7A (1); peroxisome biogenesis disorder 8A (1); peroxisome biogenesis disorder 10A (1); peroxisome biogenesis disorder 11A (1); peroxisome biogenesis disorder 12A (1); peroxisome biogenesis disorder 13A (1)
Evidence codes: IEA electronic annotation

Associated genes (11):
- Pex1 (peroxisomal biogenesis factor 1): implicated via orthology, IEA based on PEX1 (Sce), Pex1 (Dme), Pex1 (Mmu), pex1 (Dre)
- Pex3 (peroxisomal biogenesis factor 3): implicated via orthology, IEA based on Pex3 (Dme)
- Scp2 (sterol carrier protein 2): marker via orthology, IEA based on SCP2 (Hsa)
- Il2 (interleukin 2): marker via orthology, IEA based on IL2 (Hsa)
- Phyh (phytanoyl-CoA 2-hydroxylase): implicated via orthology, IEA based on PHYH (Hsa)
- Pex2 (peroxisomal biogenesis factor 2): implicated via orthology, IEA based on pex2 (Dre)
- Pex11b (peroxisomal biogenesis factor 11 beta): implicated via orthology, IEA based on Pex11b (Mmu)
- Pex5 (peroxisomal biogenesis factor 5): implicated via orthology, IEA based on pex5 (Dre)
- Nr5a1 (nuclear receptor subfamily 5, group A, member 1): implicated via orthology, IEA based on NR5A1 (Hsa)
- Abcd3 (ATP binding cassette subfamily D member 3): implicated via orthology, IEA based on ABCD3 (Hsa)
- Pex19 (peroxisomal biogenesis factor 19): implicated via orthology, IEA based on PEX19 (Sce), Pex19 (Dme)

Further genes annotated to more specific terms (8):
Pex6 Pex5l Pex16 Pex10 Pex12 Pex26 Pex14 Pex13
